cellular response to transforming growth factor beta stimulus
Macaca mulatta, Gene Ontology annotations

Any process that results in a change in state or activity of a cell (in terms of movement, secretion, enzyme production, gene expression, etc.) as a result of a transforming growth factor beta stimulus.

Identifier: GO:0071560
Synonyms: cellular response to TGF-beta stimulus; cellular response to TGFbeta stimulus
Parent terms: is a cellular response to growth factor stimulus; is a response to transforming growth factor beta
Child terms with annotated genes: transforming growth factor beta receptor signaling pathway (61)
Aspect: biological process
Evidence codes: IBA biological aspect of ancestor; IEA electronic annotation; ISS sequence or structural similarity

Genes annotated directly (4):
- HYAL2 (hyaluronidase 2): involved in, IEA; ISS
- SOX9 (SRY-box transcription factor 9): involved in, IEA; ISS
- TGFB1 (transforming growth factor beta 1): involved in, IEA; ISS
- WWOX (WW domain containing oxidoreductase): involved in, IBA; IEA

Genes annotated directly: involved in, IEA (24):
- SOX6 (SRY-box transcription factor 6)
- WNT10A (Wnt family member 10A)
- SMAD4 (SMAD family member 4)
- NR3C1 (nuclear receptor subfamily 3 group C member 1)
- MEF2C (myocyte enhancer factor 2C)
- SOX5 (SRY-box transcription factor 5)
- SMAD3 (SMAD family member 3)
- ACVRL1 (activin A receptor like type 1)
- WNT5A (Wnt family member 5A)
- WNT2 (Wnt family member 2)
- MAPK7 (mitogen-activated protein kinase 7)
- SFRP1 (secreted frizzled related protein 1)
- PDE3A (phosphodiesterase 3A)
- PDCD5 (programmed cell death 5)
- WNT7A (Wnt family member 7A)
- NXPE3 (neurexophilin and PC-esterase domain family member 3)
- DLX1 (distal-less homeobox 1)
- MAP3K7 (mitogen-activated protein kinase kinase kinase 7)
- ZFP36L1 (ZFP36 ring finger protein like 1)
- COL4A2 (collagen type IV alpha 2 chain)
- TGFBR1 (transforming growth factor beta receptor 1)
- ANKRD1 (ankyrin repeat domain 1)
- ZFP36L2 (ZFP36 ring finger protein like 2)
- WNT4 (Wnt family member 4)

Further genes annotated to more specific terms (56):
ACVR1, ADAM9, APPL1, APPL2, ARRB2, BMPR1A, CCN3, CDC45, CDH5, CITED2, COL1A2, COL3A1, DAB2, DUSP22, EID2, ENG, FBN3, FERMT2, FOS, FOXH1, FSHB, GCNT2, GDF11, HPGD, ITGB5,
JUN, LOC709988, LRRC32, LTBP2, LTBP3, MSTN, NLK, PTPRK, PXN, RGCC, SIRT1, SMAD1, SMAD2, SMAD5, SMAD7, SMAD9, SPI1, SRC, STAT3, TGFB2, TGFB3, TGFBR2, TGFBR3, TGFBR3L, USP15,
USP9X, WFIKKN1, WFIKKN2, ZFYVE9, ZMIZ1, ZYX
